Curated Gene Ontology annotations of one organism
Evidence codes: EXP inferred from experiment; IDA direct assay; IMP mutant phenotype; IPI physical interaction

protein binding (molecular function, GO:0005515)
- MC159L (Viral CASP8 and FADD-like apoptosis regulator): enables, IPI with UniProtKB:Q9P0V3 PMID:30842330; enables, IPI with UniProtKB:Q13114 PMID:16410799

signaling receptor binding (molecular function, GO:0005102)
- MC148 (Chemokine-like protein MC148): enables, IDA (has input UniProtKB:P51685) PMID:10620615

negative regulation of apoptotic signaling pathway (biological process, GO:2001234)
- MC159L: involved in, IDA PMID:16410799

positive regulation of necroptotic process (biological process, GO:0060545)
- MC159L: involved in, IMP PMID:22274400

symbiont-mediated perturbation of host cell cycle progression (biological process, GO:0044071)
- MC007 (Protein MC007): involved in, IDA PMID:18701596

symbiont-mediated suppression of host NF-kappaB cascade (biological process, GO:0085034)
- MC159L: involved in, IDA PMID:30842330
- MC160 (Protein MC160): involved in, IDA PMID:19158250
- MC132 (Protein MC132): involved in, IDA PMID:26041281

symbiont-mediated suppression of host apoptosis (biological process, GO:0033668)
- MC159L: involved in, IDA PMID:30842330
- MC160: involved in, IDA PMID:11259186

symbiont-mediated suppression of host autophagy (biological process, GO:0140321)
- MC159L: involved in, IDA PMID:30842330

symbiont-mediated suppression of host receptor-mediated signal transduction (biological process, GO:0075111)
- MC148: involved in, IDA PMID:10620615

symbiont-mediated suppression of host signal transduction pathway (biological process, GO:0052029)
- MC148: involved in, IDA PMID:9275219; involved in, IDA PMID:9600978

symbiont-mediated transformation of host cell (biological process, GO:0019087)
- MC007: involved in, IDA PMID:18701596

host cell cytoplasm (cellular component, GO:0030430)
- MC159L: located in, IDA PMID:30842330
- MC132: located in, EXP PMID:26041281
- MC005L (Protein MC005): located in, EXP PMID:28490597

host cell mitochondrial membrane (cellular component, GO:0044191)
- MC007: located in, EXP PMID:18701596

host cell mitochondrion (cellular component, GO:0033650)
- MC163R (Apoptosis regulator MC163R): located in, EXP PMID:28235685

host cell nucleus (cellular component, GO:0042025)
- MC159L: located in, IDA PMID:30842330
- MC014 (Protein MC014): located in, IDA PMID:26041281

Organism: Molluscum contagiosum virus subtype 1
